hsa-miR-222-3p
Homo sapiens, ENCORI (starBase), predicted sites supported by Argonaute CLIP-seq

Targets (1340):
PRUNE1, ATP7A, SOD2, SH3PXD2A, NDFIP2, GRB10, PER2, RALGAPA1, GPT2, TAF4B, PGGT1B, SLC6A8, PRDM1, ZXDB, JMY, OAS2, LYN, SLC30A7, MAP4K4, MYBL1, HNRNPA1, UBQLN2, FAM199X, MTURN, ARF4,
PPP4R3B, TTF2, CDC42SE2, CD2AP, NUDT21, DDX17, RAD23B, SEMA4B, VTA1, ATF4, SMIM13, NEURL1, SLC2A3, IAH1, RSF1, PCDHGA7, AKAP9, ANKFY1, SLC25A37, FKTN, TWNK, WSB2, CSNK2A1, GATAD1, EVI2A,
CHGB, RB1, GSE1, PPP1R15B, ZNHIT3, RAB22A, TOLLIP, PTPN11, ABTB2, SRSF7, RUBCN, WWTR1, THBS1, GOLM2, RNF4, FNBP1L, ELL2, CARM1, PPM1D, ZNF714, LTO1, SEPTIN8, CADM2, CCSAP, E2F7,
PCDHGA2, ZNF3, ERBB3, FAM91A1, DCAKD, RC3H2, AP1M1, KLF13, YPEL3, PURB, INSM1, CCN1, COG5, CBL, HNRNPH3, MAPK1IP1L, HSPA8, USP36, SHLD2, TOMM7, TMEM248, N4BP3, SCG3, ABCA1, KLHL24,
PPP6C, PATZ1, SEMA4C, MAP3K9, SRSF10, MCMBP, HDAC4, PCNX1, KIT, PCDHGA10, OSGIN2, TCTA, CENPQ, CFAP97, BTF3L4, KLHL2, ZDHHC21, ATP9A, CNOT6, ZNF148, PPFIA1, RAB4A, ZCCHC3, IBA57, ZSWIM4,
ZFP30, MAP1LC3B, PCDHGB4, APLP2, KCTD20, CREB1, PANK3, SGPL1, STRAP, PALLD, TMEM59, MORF4L2, RAB39B, GABRB2, TXLNA, FOXO3, SNURF, ZNF518A, CD47, CDK8, NAPA, MSL1, PCDHGB1, TRIM2, SLC35A4,
RAB1A, HIPK1, NAP1L5, PCDHGA8, CDS2, CLSTN1, FAM167A, SRSF1, SLAIN2, UBE2N, MSN, SV2A, KIF1B, CPEB3, ZFP36, CLDND1, LARP4, GPR107, FBN2, ADH5, TRAM1, CAVIN3, PPM1B, ARNT, SERF2,
CLINT1, USP31, ATP8A1, FLOT2, PLEKHB1, EFNA1, PAK2, MFAP3, ARHGAP12, RBM14-RBM4, NSL1, GOLGA1, RLIM, AC124312.1, DNAJA2, ZCCHC9, DDIT4, DPY19L3, ELAPOR2, EFCAB14, QKI, RNMT, HNRNPH2, LHX8, LFNG,
USP22, ARPP19, CHSY1, INTS2, PTPRJ, MIA3, PDIK1L, FBXO28, TPBG, SARAF, UBE2E3, SUDS3, LIN54, ZNF70, RAB15, MSI2, TK1, BICD2, CDK17, DDX3X, ELK4, ATRNL1, PHACTR2, PAIP2, WDR82,
IL17D, PRKAB2, ZNF197, STAM, MARCHF6, PTPA, NDUFC2, RBFOX2, ZBTB34, AP2A1, EEF1AKMT2, AREL1, PCDHGB3, SSRP1, NECTIN1, LNPEP, PGAP1, NRG1, KBTBD8, CRY1, SLK, SPART, GALNT3, BEND4, TOR1AIP1,
TMEM123, KMT2C, HYOU1, USP40, GPM6A, SECISBP2L, TSLIG2, PODXL, MPZL1, AL096711.2, TMCO1, RBM4, MOB4, CEMIP2, TSPAN13, CALD1, OXR1, SPOCK3, VGLL3, PPP1R8, DPP8, SQSTM1, ELOVL1, ZNF547, ISCA1,
BRWD3, NFYC, BSDC1, E2F2, SELENOF, ANKHD1, DSG2, RAD1, TIPARP, RGMB, BCAT1, ALDH1A1, AP1AR, HIPK3, UBE2W, RNF149, MME, AUTS2, MPV17, DNAJC5, DCLK1, RSBN1L, EOGT, SERINC1, ETV5,
HIPK2, RBBP7, U2SURP, C11orf24, ZNF704, PCDHGB5, GEMIN2, CDC40, RBMS1, SEC23A, HNRNPU, SLC5A3, FCF1, MIDN, MSRB3, DOK6, RNF141, CREBZF, PCDHGA1, PINX1, MTF1, C5orf24, STMN1, ITPR1, CAST,
PDP2, FRAT2, CIAPIN1, PRLR, SATB1, ARF1, TADA2B, TNKS2, LUC7L3, TNRC6B, NXPE3, PPP3R1, DHCR24, EEIG1, CDKN1B, ZFAND5, HS6ST1, AC135050.2, BTBD3, NUP58, AC068896.1, HOXB7, DYRK2, TERF2, MLEC,
SF3A3, ETS2, FAM222B, DYRK1A, THRB, REV1, CCDC117, BAG3, RPRD2, POFUT1, ZFHX3, ELAVL3, EIF1, ATAD2B, GDI2, VPS36, ENC1, SMARCA1, IFT20, GLCE, LMO4, RPP14, RAP1B, PSAP, FOS,
ANK2, CMTM3, BMP2K, MBNL1, PLEKHB2, DENND1B, MESD, EVI5, ITSN1, HNRNPA0, RIT1, UBN2, ANKRD52, PDIA6, FBLN1, USP53, THAP6, SLC25A39, TMEM167B, SPTSSA, GALNT10, UBE2D3, BRWD1, AMOT, ATP6AP1,
NLK, AQP3, LPCAT1, LIX1L, LANCL1, CAPN7, PCDHGA9, WDR35, ECPAS, NEBL, PRC1, SREBF2, SYBU, PARP4, ZNF652, PDE4B, SEC24B, ZBTB5, TMEM106B, PGAM1, EXOSC6, CNOT7, SIRT1, ADD3, HS2ST1,
GALC, USP14, CEP350, ASPH, CYTH3, DSCC1, USF3, CD99L2, CBR4, DBN1, E2F3, LRCH2, ANKLE2, SMAD2, GOLPH3L, FADS1, BAG1, LHFPL2, DNAJB14, MYOZ2, MARCKS, LYSMD1, GBX2, MAP2K4, PCDHGA11,
TSPAN14, SDCBP, KDM6A, PSD3, GID8, WDCP, DNAJC6, PTEN, FOSL2, FZD3, NAP1L3, VCL, IGFBP4, KIF14, SAFB, AXIN2, DPYSL2, GALNT7, SCD5, DCTN5, GATA4, CDK5R1, FRS2, SNTB2, RBSN,
ANXA3, MEX3A, BBC3, CCP110, MBLAC2, PPFIBP1, QSOX2, TSC1, USP9X, PIP4P2, PPP1R13B, OXSR1, STK4, HNMT, STC1, HBEGF, SLC45A3, DDX6, SNX27, GDAP1, ACSL3, MAP9, ADAM17, HOXB9, SAMD8,
PCDHGA12, SLAMF6, SERBP1, RAI14, SLC36A1, NR5A2, MRPL33, CBLB, PRRX1, AGFG2, RBM5, SDC1, CCAR1, RAPH1, CUX1, ZHX3, SSBP3, TMEM129, CPSF6, SMC1A, SF3B6, PCGF3, PRDM2, ANK3, VKORC1,
ECT2, YOD1, MXD1, SOX10, POLR2G, MRPS7, PFN2, AMMECR1, UGCG, PLEKHA3, OTUD4, LRRC19, FOXJ3, PBX3, IRF4, NKTR, CITED2, LCLAT1, PHACTR4, SEC24A, ESR1, SEC23IP, ZNF83, MYLIP, SPARC,
PTBP3, MORF4L1, FAM219B, KLHL28, GNAI2, PCDHGC3, CLIC4, PGM2L1, CALCRL, TNFRSF11B, UBE2V2, MED13L, TMPO, C4orf46, DCAF7, N4BP2, ACOX1, PABPN1, ANGPTL2, PXN, PCDHGA3, TSPAN12, ZNF280C, SLC35F5, SLC35E1,
PCDHGA5, MED28, EHMT1, CUL5, CAP1, SYNPR, TENT4A, MCFD2, LYRM2, USP9Y, IFRD1, PCDHGC4, ZNF543, SLC4A4, DNAJC10, GNS, YAP1, CCN2, CCDC50, CORO1C, METTL2A, RBPMS2, HELLS, MANEAL, AL353671.1,
RASSF8, AKR7A2, ESYT1, CEP55, ETV3, ZNF624, ZNF629, ARHGAP11A, CTSB, ANXA1, CHERP, EIF3J, MAP3K8, MATCAP2, GABRA1, ADAM10, RASGRP1, PCDH11Y, ARID2, LTBP2, TAF9B, HNRNPA3, WDR4, RGS5, GDA,
AP1G1, CMIP, HMGB2, KIAA1549L, PDXK, PHF10, FAM110B, SLC26A2, SOCS3, HMGCR, FBXL20, DYNC1LI2, BAALC, FKBP9, PPP2R2A, SOCS1, BAZ2B, NSUN4, HMGB3, PIK3R1, RPH3A, AL445685.3, ACADM, RDX, TMEM170B,
CNOT1, VDAC3, MEGF9, RNF213, RGS4, CCND1, KLHDC3, KPNA6, UBE2O, ARL6IP1, SNRPN, TMEM168, PLCG1, ITGB8, SKP1, FAF2, ZNF746, POGZ, PAPOLA, CMTM6, BPNT2, PLIN3, ZNF264, DDHD2, TGFBRAP1,
TFG, ABCC5, NABP2, MDM4, MYO10, SOBP, ARHGEF7, LPGAT1, MAP4K5, PPIL1, CTNNB1, SEPTIN2, ACTR2, IFIT2, IPO5, ACBD5, SCARB2, ZNF362, CYP1B1, GGA2, DHX15, GPATCH8, CD164, RCC2, PRPS1,
CALB2, AIDA, SHTN1, WASF2, ATP1A1, FNDC3A, CAPRIN2, GNB4, FERMT2, CCSER1, SOCS5, PITPNB, MSL2, SLC19A1, SRPK2, TFAP2A, EXTL3, VAPB, ZNF618, ARB2A, GGCT, PTPN18, HES4, DNAJB6, PALS1,
RBM23, PKDCC, ARID1A, SELENOI, NSD2, CRY2, SFRP1, GPAM, ADNP2, MINDY2, SLC40A1, TMPRSS3, DLD, ARL5A, RNF44, DNAJB4, RAB3C, PAICS, ASH1L, CAV2, OCRL, SEC62, IGF2BP2, TSEN15, EAF1,
MTMR2, TOX, HAUS8, TMBIM6, PPP3CB, HEG1, CCNC, TULP4, AKAP5, SLC29A1, ZNF12, ZMYM2, SAR1A, SCD, CASP3, TRAF2, CIT, UHMK1, SLC25A36, PPIA, MGAT5, ABI2, SLC6A9, DENND11, STYX,
SLC16A6, STAT5B, ERBB4, DCP2, CANX, AGAP1, DDX21, CDC42EP3, PCDHGC5, PKIA, TBX3, H1-10, NHLRC2, MPHOSPH9, SRSF2, CNST, TP53INP2, HAPSTR1, ARL1, SPATS2L, WRN, ZNF284, ARRDC4, FYTTD1, CHST3,
ADD1, CHN1, NOAZFP, USP32, CLN8, ISL1, DNM3, KLHDC10, RNF215, EIF2AK1, PPP2R5C, NOTCH2, KLC1, LMBRD2, NFYB, SH3BP4, ZNF74, TRUB1, EIF2S3, BCL2L11, TMEM209, LGALSL, RNF144B, PHF20, PTK2,
EFR3A, ZNF431, NRP1, DRC4, KLF9, FHIP2A, ZNF275, BRIX1, H1-0, BAHD1, ADCY1, SLFN5, GTF2E1, TMEM165, ESYT2, RPL17-C18orf32, SMURF1, KDM5B, GNG12, AMMECR1L, PDCD10, SLC35F6, TNS3, TOMM20, KLHL21,
GMNN, SLC66A2, LRSAM1, SP4, NHSL3, GNAI3, RBX1, ZNF92, ETNK1, GREB1, ZCRB1, ADCY9, PLS3, TNRC6C, SEMA3C, EFNB2, TMEM64, KDELR2, RBM24, SMARCA4, ARL6IP5, SNX11, NFIB, HP1BP3, INSIG1,
MOB1B, DRAM1, MAPRE2, KDM2A, MIER1, YWHAG, TMED5, RNF24, SETD1A, CAND1, MRPS14, SACM1L, SCRN3, DCUN1D4, ATXN1, CDKN1C, ZNF706, YTHDF3, TLNRD1, GUF1, NR3C1, HUS1, TIMP3, MECP2, MOB1A,
CNR1, NBN, PLPP3, MON1B, ENPP5, TAB3, ZNF326, ZFPM2, HS6ST2, PCNA, KCTD12, PDPK1, FOXN2, WWC3, LIFR, NNT, PLXNB2, CERS2, TMEM178B, PDCD6IP, H3-3B, GLS, NAA60, SELENOT, NARS1,
AL139300.1, ANP32B, MAT2B, CDK6, TENT5A, RIGI, PELI1, AFF3, FMR1, LARP1, RUNX1T1, AC139530.2, SFPQ, SLC66A3, PCDHGB2, MYO5A, ATOSA, VMA21, TIMP2, TRPC1, RGL1, MRPL19, HK2, SULF1, FBXL18,
TCF4, HMBOX1, AFF1, OSBPL8, BBX, USP48, SYNJ2BP, XBP1, CBX5, TRPC4AP, TMED7, P2RX4, MKLN1, ABLIM1, CTDSPL2, SLC7A2, RREB1, AKAP1, KIAA0408, SERINC3, SRPRA, GAS1, POU2F1, ZCCHC24, FRK,
NCKAP5, AC055839.2, KMT2A, SESN2, ERMN, CHMP4B, FLRT2, CDKN2B, MDM2, AC005192.1, TEK, EYA4, MAP3K10, ADARB1, G3BP2, MMP1, PCDH11X, CSNK1A1, ZNF385A, SLC4A7, USP6NL, SDC2, ITGA3, CYB561, RAB18,
CRKL, PRKX, ZFYVE16, SERPINB5, MARK1, ATP2B4, UNKL, AC068547.1, SPPL3, ERCC4, ABHD3, NOVA1, SEMA6D, RO60, COPZ1, USP5, SEC22C, CDV3, PURA, FGA, MAPK8, TEAD1, IFNGR1, XIRP2, MTERF4,
EPG5, PHF2, TSC22D3, GIMAP4, CAMTA1, MYEF2, NDN, SMARCA2, APLN, RHOU, TRAPPC6B, NR2C2, CTPS2, PRELID3B, CCND2, MBD2, VTI1B, BMI1, KDR, STAMBP, SPCS2, C1orf198, SHROOM2, RMND5A, ZFP36L2,
SLC25A10, SLC1A2, SHQ1, SLC39A6, DICER1, PCDHGB7, TNPO1, SPRED2, PCDHGA4, FAIM2, MTX3, FAM8A1, ACVR2B, FAM13A, LYPLA1, SNX4, MBP, TLE3, CRTC3, CCL22, AC068831.6, SNCB, RSBN1, PNP, ATP1B1,
MAT2A, ACVR1B, POLDIP3, FIGN, HIF1AN, PRDX6, ITGA2, TRPS1, UBE2D1, REV3L, PDP1, MMP14, CYB5D1, SOX7, PTAR1, GNA13, ZRANB1, SUGT1, M6PR, FAM168B, PEG10, SLC6A17, CHD8, GGA3, PRRC1,
SSH2, OSTM1, NDUFC1, PRKAA2, FOXP1, MAGI1, ZHX1, GMFB, PTPRK, GIT1, PLSCR4, SFT2D3, WDR37, KPNA1, CDK19, KCTD7, NDUFA1, TBL1XR1, EIF5A2, ZNF460, BCL2L2-PABPN1, DAAM2, FRRS1L, ABHD2, SETD5,
ADAMTS5, SNRNP48, FAM193A, ENAH, AP3M2, MRGBP, APAF1, CALM1, AHRR, IQCJ-SCHIP1, MIER3, CBFB, PTGR3, CDK1, ARHGEF12, CPS1, FEM1C, KIF16B, OXCT1, DDX3Y, CNOT4, PCDHGB6, PCDHGA6, CPEB4, MTR,
SENP7, RNPS1, NAP1L1, MRTFB, VGLL4, KRIT1, IQGAP1, PRRG1, NUP43, PRKACB, FOXP2, STK17B, LRRC58, CHD7, EDEM1, WDR26, TTL, KLF3, MS4A1, CTNNA2, HEXIM1, HOXD1, TDG, MNT, LMO3,
ZNF417, TPGS2, TTPAL, HOOK1, YWHAE, CSTF2T, PLCL2, CTCF, VKORC1L1, ACER3, FAABTP, PLSCR1, TMCC1, CLDN12, RFK, COPA, LCOR, MEF2D, GPD2, SACS, FBN1, JAK3, MYCT1, SIN3B, SPOCK1,
C11orf87, SOCS4, VEZF1, PAK1, TNRC6A, RECK, ARK2N, SPRY4, PDCD6-AHRR, UBE2J2, RRM2, WEE1, HDGF, BZW1, STK35, MYO1C, NPTX1, RBM26, TCF12, TUBA1A, WWC2, LCP1, ZNF24, ATP10D, RAP2A,
LUZP2, IRGQ, NUFIP2, GABBR2, IRF2, TXNDC12, SMARCA5, ESCO2, EGFR, NFAT5, KMT5B, MTMR3, TEX2, PARVA, DCUN1D1, NDEL1, LNPK, ZNF367, INO80D, ABAT, ZNF22, HTD2, PNRC2, LBR, BTRC,
IST1, PRR13, VASH1, TRAM2, TMEM245, CXADR, WDR47, UBE4A, ZC3H7B, NOTCH1, SAFB2, TAOK1, ETS1, CCT5, SFXN1, HECTD2, BRD1, KPNA2, ADIPOR1, ATF2, SESN3, PXDN, SEC24C, MON2, MAL2,
FNDC3B, BMF, TCF7L2, SCHIP1, TBC1D22B, CSDE1, PABPC3, PTPN12, NET1, PPM1H, SREK1, MIS12, C18orf32, TTBK2, USP39, METTL2B, AKT2, TMEM127, RAPGEF2, STIM1, RIMOC1, GTF2A1, IP6K1, CCDC18, AFAP1,
PHIP, PRKAR2A, BNIP3L, SNX1, PDCL, CLDN11, SLC39A8, PCMTD1, MAGI2, MLLT10, CGGBP1, CACNB4, PDGFA, ADAM22, B3GALNT2, SKIC8, IPO9, SERPINB2, DIRAS1, RFX7, ARHGEF37, ANKS1B, FNIP2, LMBR1, LDLR,
TMEM9B, SLC39A10, FGF2, SLC25A1, XRN1, YTHDC1, SRSF11, ZBTB39, AKAP13, NFATC3, ZBTB40, CCDC121, RBPMS, PHC1, SUN2
